GO term: signal transduction (part 1 of 2)
Species: Homo sapiens
Database: Gene Ontology annotations
Description: The cellular process in which a signal is conveyed to trigger a change in the activity or state of a cell. Signal transduction begins with reception of a signal (e.g. a ligand binding to a receptor or receptor activation by a stimulus such as light), or for signal transduction in the absence of ligand, signal-withdrawal or the activity of a constitutively active receptor. Signal transduction ends with regulation of a downstream cellular process, e.g. regulation of transcription or regulation of a metabolic process. Signal transduction covers signaling from receptors located on the surface of the cell and signaling via molecules located within the cell. For signaling between cells, signal transduction is restricted to events at and within the receiving cell.
Identifier: GO:0007165
Parent terms: is a cellular process; is a regulation of cellular process; part of cell communication; part of signaling; part of cellular response to stimulus
Child terms with annotated genes: immune response-regulating signaling pathway (387); cell surface receptor signaling pathway (1814); G protein-coupled receptor signaling pathway (1254); serotonin receptor signaling pathway (15); phototransduction (40); hormone-mediated signaling pathway (134); carbohydrate mediated signaling (9); signal transduction involved in regulation of gene expression (8); neuronal signal transduction (7); intracellular signal transduction (1617); signal transduction in absence of ligand (17); bile acid signaling pathway (6); lipoprotein particle mediated signaling (5); sphingolipid mediated signaling pathway (17); apoptotic signaling pathway (246); necroptotic signaling pathway (9); postsynaptic signal transduction (51); granzyme-mediated programmed cell death signaling pathway (17); ligand-gated ion channel signaling pathway (36)
Aspect: biological process
Further genes annotated only to more specific terms: 3201
Evidence codes: IBA biological aspect of ancestor; IC inferred by curator; IDA direct assay; IEA electronic annotation; IEP expression pattern; IMP mutant phenotype; IPI physical interaction; ISO sequence orthology; ISS sequence or structural similarity; NAS non-traceable author statement; TAS traceable author statement

Genes annotated directly (680):
- ABL2 (ABL proto-oncogene 2, non-receptor tyrosine kinase): involved in, TAS PMID:2198571; IEA
- ACTL6A: involved in, TAS PMID:9845365
- ACVR1B: involved in, IDA PMID:12665502; IDA PMID:8622651
- ACVR2B: involved in, IDA PMID:8622651
- ACVRL1: involved in, IDA PMID:15702480
- ADCY8: involved in, TAS PMID:8076676; IEA
- ADCY9: involved in, TAS PMID:9628827
- ADGRA1: involved in, NAS PMID:17212699
- ADGRB1 (adhesion G protein-coupled receptor B1): involved in, TAS PMID:9647739
- ADM: involved in, TAS PMID:10822232; IEA
- ADORA1: involved in, TAS PMID:1530647
- ADORA3: involved in, TAS PMID:8399349; TAS PMID:9380026
- ADRA1A: involved in, TAS PMID:8396931
- AFDN: involved in, TAS PMID:8242616; IEA
- AGRN: involved in, TAS PMID:9652404; IBA
- AKAP10: involved in, TAS PMID:9326583
- AKAP17A: involved in, NAS PMID:1438229
- AKAP4: involved in, TAS PMID:9822690
- AKAP5: involved in, NAS PMID:1512224
- AKAP8: involved in, TAS PMID:9473338
- AKAP9: involved in, TAS PMID:10390370; IEA
- AKT1: involved in, TAS PMID:10570282; TAS PMID:21432781
- AKT2: involved in, TAS PMID:21432781
- AKT3: involved in, TAS PMID:10092583; IMP PMID:18524868
- ALCAM (activated leukocyte cell adhesion molecule): involved in, TAS PMID:7760007
- ALK (ALK receptor tyrosine kinase): involved in, TAS PMID:19459784
- AMELX: involved in, TAS PMID:16674683
- AMFR: involved in, TAS PMID:1649192
- ANG: involved in, IDA PMID:29100074
- ANGPT2: involved in, TAS PMID:10766762
- ANGPTL3: involved in, IDA PMID:11877390
- ANXA1: involved in, TAS PMID:16130169; IBA
- ANXA4: involved in, TAS PMID:16130169
- ANXA5: involved in, TAS PMID:16130169
- APBB1: involved in, NAS PMID:8894693
- APLN: involved in, TAS PMID:9792798; IEA
- APPL1: involved in, TAS PMID:10490823
- APPL2: involved in, TAS PMID:15016378
- AR: involved in, TAS PMID:10835690
- ARFRP1: involved in, TAS PMID:8530503
- ARHGEF7: involved in, TAS PMID:9659915
- ARL2BP (ARF like GTPase 2 binding protein): involved in, TAS PMID:10488091
- ARR3: involved in, TAS PMID:8224247; IEA
- ARTN: involved in, TAS PMID:9883723
- ASB2: involved in, TAS PMID:9419338
- ASIP: involved in, TAS PMID:7757071
- ATF6: involved in, TAS PMID:9271374
- ATF6B: involved in, TAS PMID:8586413
- ATM: involved in, TAS PMID:7792600
- AVP: involved in, TAS PMID:8794883; IEA
- AXL: involved in, TAS PMID:1656220
- BABAM2: involved in, TAS PMID:9737713
- BCAM: involved in, TAS PMID:7777537
- BCAR3: involved in, TAS PMID:9582273
- BCR: involved in, TAS PMID:1657398; IEA
- BMX: involved in, IDA PMID:10688651; IDA PMID:11331870
- BST1: involved in, TAS (part of regulation of integrin-mediated signaling pathway) PMID:23576305
- BTRC: involved in, TAS PMID:9990853
- C3: involved in, TAS PMID:10085065
- C5AR1: involved in, TAS PMID:2007135; TAS PMID:8702752; IEA
- CABP2: involved in, TAS PMID:10625670
- CABP4: involved in, NAS PMID:10625670
- CABP5: involved in, NAS PMID:10625670
- CACNA1I: involved in, TAS PMID:10454147
- CALCB: involved in, TAS PMID:2985435
- CALML5: involved in, TAS PMID:10777582
- CAMK1: involved in, TAS PMID:7641687; TAS PMID:9395448; IBA
- CAMK2B: involved in, TAS PMID:9060999
- CAMK4: involved in, TAS PMID:8089075
- CAMLG (calcium modulating ligand): involved in, TAS PMID:7522304
- CAP1: involved in, TAS PMID:1406678
- CAP2: involved in, TAS PMID:7962207
- CAPN5 (calpain 5): involved in, TAS PMID:9339374
- CARTPT: involved in, TAS PMID:8647455; IEA
- CASKIN1: involved in, IBA; ISS PMID:12040031
- CASP1: involved in, TAS PMID:1373520
- CASP8AP2: involved in, TAS PMID:10235259
- CBLB: involved in, TAS PMID:7784085; IBA
- CCDC3: involved in, IDA PMID:28827783
- CCK: involved in, TAS PMID:10320330
- CCL1 (C-C motif chemokine ligand 1): involved in, TAS PMID:9417093
- CCL11: involved in, TAS PMID:10706854
- CCL13: involved in, TAS PMID:9195948; TAS PMID:9558100
- CCL15: involved in, TAS PMID:9548457
- CCL18: involved in, TAS PMID:9233607
- CCL2: involved in, NAS PMID:10770925
- CCL20: involved in, TAS PMID:9038201
- CCL22: involved in, TAS PMID:9743322
- CCL23: involved in, NAS PMID:9886417
- CCL24 (C-C motif chemokine ligand 24): involved in, TAS PMID:9104803
- CCL26: involved in, NAS PMID:10373330
- CCL4: involved in, TAS PMID:10929056; TAS PMID:9558100
- CCL7: involved in, TAS PMID:10201901; TAS PMID:10770925
- CCL8: involved in, TAS PMID:9119400
- CCN4: involved in, TAS PMID:9843955; IEA; IBA
- CCN5: involved in, TAS PMID:9843955; IEA; IBA
- CCN6: involved in, TAS PMID:9843955; IEA; IBA
- CCR6: involved in, TAS PMID:9186513
- CD164: involved in, TAS PMID:9763543
- CD200R1: involved in, TAS PMID:10981966
- CD226: involved in, TAS PMID:8673704
- CD244: involved in, TAS PMID:10358138; IBA
- CD274: involved in, IDA PMID:10581077
- CD2AP: involved in, NAS PMID:10339567
- CD33 (CD33 molecule): involved in, TAS PMID:10611343
- CD34: involved in, IEP PMID:17261663
- CD38: involved in, NAS PMID:8253715
- CD4: involved in, TAS PMID:10358157; TAS PMID:9558100
- CD53: involved in, NAS PMID:8404042
- CD79B: involved in, TAS PMID:8486355; IEA
- CD83: involved in, TAS PMID:9310491
- CDC42BPB: involved in, TAS PMID:9418861
- CDC42EP3: involved in, TAS PMID:11035016
- CDC42SE1: involved in, TAS PMID:10816584
- CDKL2: involved in, TAS PMID:9000130
- CDS1: involved in, NAS PMID:9115637
- CGB3: involved in, TAS PMID:10468638
- CGB7: involved in, TAS PMID:10468638
- CHL1: involved in, TAS PMID:9799093
- CHRM1: involved in, TAS PMID:1411529; TAS PMID:3443095; TAS PMID:9614217
- CHRM3: involved in, TAS PMID:10940357
- CHRM4: involved in, TAS PMID:9603968
- CHRNA2: involved in, IDA PMID:8906617
- CHRNA3: involved in, IDA PMID:8906617
- CHRNA4: involved in, IDA PMID:8906617
- CHRNA5: involved in, NAS PMID:9009220
- CHRNA6: involved in, TAS PMID:8906617
- CHRNA7: involved in, IDA PMID:8906617
- CHRNB1: involved in, IMP PMID:8872460; IEA
- CHRNB2: involved in, IDA PMID:8906617
- CHRNB3: involved in, TAS PMID:7690916
- CHRNB4: involved in, IDA PMID:8906617
- CHRND: involved in, TAS PMID:8872460
- CHRNE: involved in, TAS PMID:8872460
- CHRNG: involved in, TAS PMID:3967651
- CILK1: involved in, TAS PMID:10699974
- CLCN6: involved in, NAS PMID:8543009; NAS PMID:9224655
- CLEC1B: involved in, IDA PMID:18955485; IBA
- CLEC5A: involved in, TAS PMID:10449773
- CLIC1: involved in, TAS PMID:16130169
- CLIC2: involved in, TAS PMID:16130169
- CLIC3: involved in, TAS PMID:9880541
- CLOCK: involved in, TAS PMID:10198158
- CNGA3: involved in, TAS PMID:9517456
- CNGB3: involved in, NAS PMID:10888875
- CNIH1: involved in, TAS PMID:10209299
- CNTF: involved in, NAS PMID:1840538
- CNTFR (ciliary neurotrophic factor receptor): involved in, NAS PMID:1648265
- CNTNAP1: involved in, TAS PMID:9118959; IBA
- COL15A1: involved in, NAS PMID:10891348
- COPS2: involved in, NAS PMID:9535219
- COPS3: involved in, TAS PMID:9535219
- CORO1C (coronin 1C): involved in, TAS PMID:9778037
- CRABP1: involved in, TAS PMID:1309505
- CRABP2: involved in, TAS PMID:1654334
- CREB1 (cAMP responsive element binding protein 1): involved in, TAS PMID:2974179
- CREBL2: involved in, TAS PMID:9693048
- CREM: involved in, TAS PMID:7916662
- CRH: involved in, TAS PMID:7867564
- CRHBP: involved in, TAS PMID:7477348
- CRIPTO3: involved in, IDA PMID:18835250; IEA
- CSF1R: involved in, TAS PMID:8981357
- CSF2RB: involved in, NAS PMID:1702217; NAS PMID:1833065
- CSF3R: involved in, NAS PMID:1371413
- CSNK1A1: involved in, NAS PMID:10777483; IBA
- CSNK1E: involved in, TAS PMID:7797465; IBA
- CSNK1G2: involved in, TAS PMID:9403068; IBA
- CSNK1G3 (casein kinase 1 gamma 3): involved in, TAS PMID:9925945; IBA
- CSNK2A1: involved in, TAS PMID:2174700
- CSNK2B: involved in, TAS PMID:2513884
- CTNND2: involved in, TAS PMID:9223106
- CXCL1: involved in, TAS PMID:10820279; TAS PMID:9725262
- CXCL11 (C-X-C motif chemokine ligand 11): involved in, TAS PMID:10233762
- CXCL12: involved in, TAS PMID:10491003
- CXCL14: involved in, TAS PMID:10049774
- CXCL5: involved in, TAS PMID:10820279
- CXCL6: involved in, TAS PMID:9164944
- CXCL8: involved in, TAS PMID:10820279
- CXCL9: involved in, TAS PMID:10201901
- CXCR2: involved in, TAS PMID:9079638
- CYTL1: involved in, TAS PMID:10857752
- DAPP1: involved in, TAS PMID:10432293
- DDR2: involved in, TAS PMID:9659899
- DEK: involved in, TAS PMID:9050861
- DGKD: involved in, TAS PMID:8626538; IEA
- DIAPH2-AS1: involved in, NAS PMID:8133036
- DLG4: involved in, TAS PMID:10364559
- DLG5 (discs large MAGUK scaffold protein 5): involved in, TAS PMID:9738934
- DLL4: involved in, TAS PMID:10837024
- DNM2: involved in, NAS PMID:10893263
- DOCK1: involved in, TAS PMID:8661160
- DOK1 (docking protein 1): involved in, TAS PMID:10799545; TAS PMID:9008160
- DOK2: involved in, TAS PMID:10799545; TAS PMID:9478921
- DPYSL2: involved in, TAS PMID:8973361
- DPYSL5: involved in, TAS PMID:10851247
- DRG2: involved in, TAS PMID:7929244
- DTNA: involved in, TAS PMID:10767327
- EDN3: involved in, TAS PMID:8298278
- EDNRA: involved in, TAS PMID:1326535
- EGFR: involved in, IDA PMID:10572067; TAS
- ELK3: involved in, TAS PMID:7958835
- EPAS1 (endothelial PAS domain protein 1): involved in, TAS PMID:9079689
- EPO: involved in, NAS PMID:3838366
- EPOR: involved in, NAS PMID:1668606
- ERBB2: involved in, IDA PMID:10572067
- ERBB3: involved in, IDA PMID:10572067
- ERBB4 (erb-b2 receptor tyrosine kinase 4): involved in, IDA PMID:10572067
- ERG: involved in, TAS PMID:8502479
- ESR1: involved in, TAS PMID:10749889; TAS PMID:10970861
- ESR2 (estrogen receptor 2): involved in, TAS PMID:10749889; TAS PMID:8769313
- F2RL3: involved in, TAS PMID:9618465
- FAS: involved in, TAS PMID:9360929; IEA
- FASLG: involved in, TAS PMID:7826947
- FCGR1A: involved in, TAS PMID:10879688
- FEZ2: involved in, TAS PMID:9096408
- FGD1: involved in, TAS PMID:8969170
- FGF1: involved in, NAS PMID:3778488
- FGF11: involved in, TAS PMID:8790420
- FGF12: involved in, TAS PMID:10049777; TAS PMID:8790420
- FGF13: involved in, TAS PMID:8790420
- FGF14: involved in, TAS PMID:8790420
- FGF16: involved in, TAS PMID:9473496
- FGF17 (fibroblast growth factor 17): involved in, TAS PMID:9514906
- FGF18: involved in, TAS PMID:9742123
- FGF2: involved in, NAS PMID:9712850
- FGF20: involved in, TAS PMID:10913340
- FGF21: involved in, TAS PMID:10858549
- FGF3 (fibroblast growth factor 3): involved in, TAS PMID:2470007
- FGF4: involved in, TAS PMID:2959959
- FGF7: involved in, NAS PMID:2475908
- FGF9: involved in, TAS PMID:8575785
- FGFBP1: involved in, NAS PMID:1885605
- FLNB: involved in, TAS PMID:8327473
- FLT3LG: involved in, TAS PMID:8180375
- FPR1: involved in, TAS PMID:10820279; IEA
- FPR3: involved in, TAS PMID:8198572; IEA
- FRS3: involved in, TAS PMID:8761293
- GABRA5: involved in, TAS PMID:1321750
- GABRA6: involved in, TAS PMID:8632757
- GABRB1: involved in, TAS PMID:2465923
- GABRB3: involved in, TAS PMID:1664410
- GABRD: involved in, TAS PMID:2176788
- GABRQ: involved in, TAS PMID:10449790
- GABRR2: involved in, TAS PMID:1315307
- GAL: involved in, IDA PMID:24602615
- GAS6: involved in, IDA PMID:18680538; IDA PMID:7854420; IEA
- GAST: involved in, NAS PMID:7488110
- GDF15: involved in, TAS PMID:9326641
- GDI1: involved in, TAS PMID:7543319
- GDI2 (GDP dissociation inhibitor 2): involved in, TAS PMID:16130169
- GDNF: involved in, TAS PMID:7830769; IEA
- GEM: involved in, TAS PMID:7912851; TAS PMID:8825643
- GFRA3 (GDNF family receptor alpha 3): involved in, TAS PMID:9490034; TAS PMID:9576965
- GIP: involved in, TAS PMID:2890159
- GJA1: involved in, IDA PMID:1696265
- GNA11: involved in, TAS PMID:8530500; IEA
- GNA13: involved in, TAS PMID:7791744; IEA
- GNA14: involved in, TAS PMID:10191087; IEA
- GNAI2: involved in, TAS PMID:7961880; TAS PMID:9637720; IEA
- GNAL: involved in, TAS PMID:8243272; IEA
- GNAT1 (G protein subunit alpha transducin 1): involved in, NAS PMID:17584859; NAS PMID:8673138; IEA
- GNB1: involved in, TAS PMID:7649993; TAS PMID:8717044; IEA
- GNB5: involved in, NAS PMID:9606987; IEA
- GNG10: involved in, TAS PMID:7665596
- GNG11: involved in, TAS PMID:7665596
- GNG12: involved in, TAS PMID:10819326
- GNG5: involved in, NAS PMID:9790912
- GNGT1 (G protein subunit gamma transducin 1): involved in, NAS PMID:8661128
- GNL1: involved in, NAS PMID:8180467
- GNRH1: involved in, TAS PMID:8692981
- GNRH2: involved in, TAS PMID:9419371
- GPNMB: involved in, IMP (has end location T cell; has start location CD14-positive monocyte; part of negative regulation of T cell proliferation; has end location T cell; has start location CD14-positive monocyte) PMID:19350579
- GPR143: involved in, TAS PMID:10471510
- GPR173: involved in, TAS PMID:10833454
- GPR27: involved in, TAS PMID:10833454
- GPR85: involved in, TAS PMID:10833454
- GPRC5A: involved in, TAS PMID:9857033
- GRB14 (growth factor receptor bound protein 14): involved in, TAS PMID:8647858; IEA
- GRIA1: involved in, TAS PMID:1311100
- GRK3: involved in, TAS PMID:8427589; IEA
- GRN: involved in, NAS PMID:1542665
- GRP: involved in, NAS PMID:3027901
- GTPBP1: involved in, TAS PMID:9070279
- GUCA1A: involved in, NAS PMID:7983048
- GUCA1C: involved in, TAS PMID:10037746
- GUCY1A2: involved in, TAS PMID:1683630
- HBEGF: involved in, TAS PMID:1840698
- HBS1L (HBS1 like translational GTPase): involved in, TAS PMID:9872408
- HDGF: involved in, NAS PMID:7929202
- HGS: involved in, TAS PMID:9407053
- HIF1A: involved in, IMP PMID:12411310
- HINT1: involved in, TAS PMID:8812426
- HLA-DRB1: involved in, IMP PMID:15795121; NAS PMID:8775462
- HLA-DRB3: involved in, NAS PMID:8775462
- HLX: involved in, TAS PMID:8094082
- HNRNPK: involved in, TAS PMID:16130169
- HPGDS: involved in, NAS PMID:9353279
- HRAS: involved in, NAS PMID:8607982; IEA
- HUNK: involved in, TAS PMID:10662544
- IAPP (islet amyloid polypeptide): involved in, TAS PMID:10342886
- ICOSLG (inducible T cell costimulator ligand): involved in, NAS PMID:12145647
- IFNGR1: involved in, TAS PMID:2971451
- IGBP1: involved in, NAS PMID:9647778
- IGF1: involved in, TAS PMID:10448861
- IGF1R: involved in, TAS PMID:3003744
- IGF2R: involved in, TAS PMID:7753549
- IGFALS: involved in, TAS PMID:1384485
- IGFBP1: involved in, TAS PMID:2454104
- IGFBP4: involved in, TAS PMID:1377672
- IGFBP5: involved in, NAS PMID:7525452
- IGFBP6: involved in, NAS PMID:10087296
- IL10RB: involved in, TAS PMID:10954742
- IL12RB1: involved in, IC PMID:8943050
- IL15: involved in, TAS PMID:8178155
- IL18R1: involved in, TAS PMID:9325300; IEA
- IL19: involved in, NAS PMID:11196675
- IL1B: involved in, TAS PMID:10786823; TAS PMID:9218611
- IL21: involved in, NAS PMID:11081504
- IL2RB: involved in, TAS PMID:2785715
- IL2RG: involved in, NAS PMID:8266076
- IL33R: involved in, TAS PMID:1482686; IEA
- IL36R: involved in, TAS PMID:1833184; IEA
- IL4R: involved in, TAS PMID:2307934
- IL5RA: involved in, TAS PMID:1732409
- IL7R (interleukin 7 receptor): involved in, TAS PMID:2317865
- IL9R: involved in, TAS PMID:1376929
- IMPA1: involved in, IMP PMID:1377913; IBA
- IMPA2: involved in, TAS PMID:9322233; IBA
- ING2: involved in, TAS PMID:10072587
- INHA: involved in, TAS PMID:3267209
- INPP1 (inositol polyphosphate-1-phosphatase): involved in, TAS PMID:8390685
- INPP4A: involved in, TAS PMID:7608176
- INPP4B: involved in, TAS PMID:9295334
- INPP5D: involved in, TAS PMID:8769125
- IPO8: involved in, TAS PMID:9214382
- IQGAP1 (IQ motif containing GTPase activating protein 1): involved in, TAS PMID:8051149
- IQGAP2: involved in, TAS PMID:8756646; IEA
- IRS1: involved in, TAS PMID:1311924
- IRS2 (insulin receptor substrate 2): involved in, TAS PMID:7675087
- IRS4: involved in, TAS PMID:9261155; IEA
- ITGAL: involved in, NAS PMID:8103515
- ITGB1BP2 (integrin subunit beta 1 binding protein 2): involved in, TAS PMID:10506186
- ITGB3BP: involved in, TAS PMID:10490654; TAS PMID:7593198
- ITK (IL2 inducible T cell kinase): involved in, TAS PMID:8364206; IEA
- ITPK1: involved in, TAS PMID:8662638
- ITPKA: involved in, TAS PMID:1847047; TAS PMID:2176078
- ITPKB: involved in, TAS PMID:1654894
- ITPR1: involved in, NAS PMID:8648241
- ITPR2 (inositol 1,4,5-trisphosphate receptor type 2): involved in, TAS PMID:8081734
- KALRN: involved in, TAS PMID:9285789
- KCNIP2: involved in, TAS PMID:10676964
- KCNIP3: involved in, TAS PMID:10900016
- KCNK10: involved in, NAS PMID:10880510
- KIF13B: involved in, NAS PMID:10859302
- KIFAP3 (kinesin associated protein 3): involved in, TAS PMID:8900189
- KIR2DL4: involved in, TAS PMID:8946682
- KIT: involved in, TAS PMID:9990072
- KLRC2: involved in, TAS PMID:2007850
- KLRK1: involved in, TAS PMID:2007850; IEA
- LALBA: involved in, TAS PMID:7644538
- LGALS3BP: involved in, TAS PMID:8390986
- LHB (luteinizing hormone subunit beta): involved in, TAS PMID:10484773
- LILRA2: involved in, TAS PMID:9548455
- LILRB1: involved in, IDA PMID:18802077
- LILRB2: involved in, IMP PMID:20008523; IDA PMID:20702625
- LIMK1: involved in, TAS PMID:10428028; TAS PMID:10436159
- LMBR1L: involved in, IDA PMID:11287427; IBA
- LPXN: involved in, TAS PMID:9565592
- LRP12 (LDL receptor related protein 12): involved in, NAS PMID:12809483
- LRP8: involved in, TAS PMID:10380922; IEA
- LRPAP1: involved in, IDA PMID:11294867
- LRRN2: involved in, TAS PMID:9662332
- LTA: involved in, TAS PMID:6334807
- LTB: involved in, TAS PMID:7916655
- LTBR: involved in, TAS PMID:8171323
- LTK: involved in, TAS PMID:7685902
- LYN: involved in, TAS PMID:7650013
- MADCAM1: involved in, TAS PMID:8502297
- MAP2K1: involved in, TAS PMID:10570282
- MAP2K3: involved in, TAS PMID:7839144
- MAP2K4: involved in, TAS PMID:7716521
- MAP2K5: involved in, TAS PMID:7759517; IEA
- MAP2K6: involved in, TAS PMID:8621675
- MAP2K7: involved in, TAS PMID:9535930
- MAP3K6: involved in, TAS PMID:9875215
- MAPK1: involved in, TAS PMID:1540184
- MAPK10 (mitogen-activated protein kinase 10): involved in, TAS PMID:8654373
- MAPK12: involved in, TAS PMID:8633070
- MAPK14: involved in, TAS PMID:10706854
- MAPK6: involved in, TAS PMID:2032290; IEA
- MAPK7: involved in, TAS PMID:7646528
- MAPKAPK3 (MAPK activated protein kinase 3): involved in, TAS PMID:8626550
- MAPKAPK5: involved in, TAS PMID:9628874
- MAVS (mitochondrial antiviral signaling protein): involved in, IMP PMID:20451243
- MC5R: involved in, ISS
- MCC: involved in, TAS PMID:1848370
- MDK: involved in, NAS PMID:7835084
- MICAL1: involved in, NAS PMID:11827972
- MKLN1: involved in, NAS PMID:10640805
- MPP1 (MAGUK p55 scaffold protein 1): involved in, TAS PMID:1713685
- MRGPRX1: involved in, IMP PMID:26582731
- MST1R: involved in, TAS PMID:7939629
- MTA1: involved in, TAS PMID:8083195
- MX1: involved in, TAS PMID:9389754
- MYD88: involved in, NAS PMID:9013863; IEA
